Autosomal recessive complex spastic paraplegia due to Kennedy pathway dysfunction
Homo sapiens, Orphanet rare diseases and associated genes

A rare genetic neurological disorder characterized by progressive spastic paraparesis and delayed gross motor development with an onset in infancy or early childhood. Patients also show variable degrees of intellectual disability, speech delay, and dysarthria. Other reported features include microcephaly, seizures, bifid uvula with or without cleft palate, and ocular anomalies. Brain imaging shows white matter abnormalities in the periventricular and other regions.

Identifier: ORPHA:506353
Parent terms: is a Disorder of phospholipids, sphingolipids and fatty acids biosynthesis with central nervous system predominant involvement; is a Neurometabolic disease; is a Autosomal recessive complex spastic paraplegia; is a Rare syndromic intellectual disability without multiple congenital anomalies/dysmorphic syndrome

Associated genes (1):
- SELENOI (selenoprotein I): disease-causing germline mutation(s) (loss of function), PMID:28052917
